Organism: Homo sapiens
Source: Harmonizome dataset CCLE Cell Line Gene CNV Profiles
Set type: cell line
Association: gene-cell line associations by copy number variation of gene across cell lines
Measurement: copy number variation by microarray

High copy number (535):
DLG1, NOBOX, PIP, OR2A5, TAS2R40, GSTK1, TMEM139, CASP2, OR2F1, OR2F2, OR6B1, OR2A25, OR2A12, OR2A2, OR2A14, OR6V1, OR6W1P, TAS2R41, FAM131B, ZYX, TAS2R60, EPHA1, CLCN1, TPK1, OR9A2,
TRPV5, KEL, SOFU1, TRPV6, EPHB6, MIR548F4, CUL1, MNX1-AS1, MNX1, LOC285889, RNF32, RNF32-DT, LINC00244, LMBR1, NOM1, UBE3C, DNAJB6, LOC728743, ZNF775, REPIN1, RARRES2, LINC00996, LRRC61, GIMAP8, GIMAP4,
GIMAP7, ZBED10P, GIMAP6, GIMAP1, GIMAP1-GIMAP5, TMEM176A, TMEM176B, GIMAP5, AOC1, WDR86-AS1, MIR3907, CRYGN, WDR86, GBX1, KCNH2, ABCB8, ASIC3, MIR671, ASB10, TMUB1, NUB1, ABCF2, SMARCD3, CHPF2, FASTK,
CDK5, SLC4A2, ATG9B, NOS3, AGAP3, MIR595, MIR153-2, LOC100506585, RHEB, PRKAG2-AS1, PRKAG2, ATP2B2, SHH, EZH2, XRCC2, IMMP2L, ESYT2, MIR5707, NCAPG2, PDIA4, ZNF467, KRABD3, SSPOP, ZNF786, ZNF425,
ZNF398, CNPY1, INSIG1, PAXIP1-AS2, PAXIP1, PAXIP1-DT, EN2, HTR5A-AS1, HTR5A, ACTR3B, LINC01003, FABP5P3, GALNT11, GALNTL5, VWC2, ZNF746, ZNF777, ZNF767P, TAS2R39, C7orf33, LINC00689, ICA1L, RBM33, ZNF212, ZNF282,
ZNF783, LOC155060, PRSS1, GIMAP2, MTRNR2L6, ATP6V0E2, ATP6V0E2-AS1, ZNF862, ZPBP, SPMIP7, VIPR2, AHCYL2, AGK, FLJ40288, MIR490, WDR91, TMEM140, CYREN, TPI1P2, TNPO3, STRA8, FAM180A, STMP1, SLC13A4, TSPAN33,
SMO, CHRM2, ZC3HAV1L, KIAA1549, LOC349160, NUP205, LOC407835, LUZP6, MTPN, ZC3HAV1, CNOT4, AGBL3, MIR4468, FIGNL1, IKZF1, UPP2, PLXNA4, PRSS37, OR9A4, CLEC5A, TAS2R5, SSBP1, TAS2R38, TAS2R3, TAS2R4,
WEE2, WEE2-AS1, DENND11, NDUFB2-AS1, NDUFB2, ADCK2, KDM7A-DT, DENND2A, AKR1B1, BPGM, MKRN1, SLC35B4, STRIP2, RAB19, SLC37A3, CLEC2L, KLRG2, FMC1, HIPK2, LRGUK, LUC7L2, FMC1-LUC7L2, LOC100129148, MRPS33, KMT2C,
LOC100130880, CREB3L2, TMEM213, KDM7A, ATP6V0A4, ECHDC3, PTN, SVOPL, DGKI, USP6NL, LINC00710, SFTA1P, CELF2-AS2, ZNF800, MIR592, DDC-AS1, DDC, TRIM24, BLTP3B, TBXAS1, EXOC4, DPP6, AKR1B10, AKR1B15, IFT56,
FSCN3, PAX4, ARF5, GCC1, LINC01000, GARIN1A, ATP6V1F, KCP, LOC100130705, METTL2B, CALD1, IRF5, CCDC136, CALU, OPN1SW, PODXL, FLNC, GARIN1B, MOXD2P, UBN2, RPP38, RPP38-DT, DYNC2I1, PPIAP30, OLAH,
ACBD7, MINDY3, LOC93432, MIR129-1, LEP, MIR593, IMPDH1, PRRT4, RBM28, UPF2, AKR1D1, ACTR3C, HILPDA, CELF2, MIR4480, NUDT5, MGC27345, PROSER2, PROSER2-AS1, LINC00700, MESTIT1, CEP41, MIR335, MEST, CPA1,
SMKR1, CPA2, SSMEM1, CPA5, CPA4, SND1-IT1, LOC283070, SFMBT2, KLF14, TSGA13, COPG2, PHYH, GRB10, MCM10, UCMA, LINC-PINT, ITIH5, NMT2, FAM171A1, ITGA8, CUBN, LRRC4, MIR29B1, MIR29A, EPHA1-AS1,
KLF6, CAMK1D, OPTN, PARP12, CDC123, LINC00200, TCAF1, PRKCQ-AS1, KLHDC10, TMEM209, PRKCQ, MIR183, MIR182, MIR96, RNA5SP244, NRF1, UBE2H, MIR1265, MIR5699, DIP2C-AS1, CCDC3, CDNF, SUV39H2, PRPF18, HSPA14,
BEND7, MKLN1, PITRM1-AS1, IDI1, IDI2-AS1, GTPBP4, IDI2, PITRM1, ST8SIA6-AS1, ITIH2, KIN, ATP5F1C, TRDMT1, WDR37, TAF3, GATA3-AS1, RSU1, GATA3, HACD1, TUBB8, LOC154761, CTAGE6, TMEM178B, ADARB2-AS1, CNTNAP2,
DCLRE1C, VIM, FAM107B, SEPHS1, LARP4B, ADARB2, PRSS58, PFKP, CHCHD3, SND1, ARL5B, NSUN6, LOC399715, IL15RA, ZC3HC1, ANKRD16, FBH1, MIR3155A, MIR3155B, CTAGE15, RBM17, GDI2, IL2RA, FRMD4A, ZMYND11,
ST8SIA6, LINC00707, NBPF9, SLC39A12-AS1, SLC39A12, GRM8, TCAF2, LINC00701, PFKFB3, DIP2C, HYAL6P, WASL, HYAL4, POT1, NDUFA5, NEBL-AS1, IQUB, ASB15, LMOD2, ASB13, MEIG1, CALML5, UCN3, TUBAL3, CALML3,
NET1, CACNB2, AKR1C8, AKR1C3, C1QL3, TMEM229A, SPAM1, LOC154872, GPR37, TAS2R16, PLXDC2, LINC00705, MGAM, MANCR, TASOR2, NEBL, RNF133, RNF148, AKR1C4, AKR1E2, AKR1C6P, STAM, AKR1C1, SLC13A1, PTER,
SLC9A9, FEZF1-AS1, FEZF1, SEC61A2, AKR1C2, MIR4675, BRAF, TMEM168, ZNF277, PPP1R3A, AASS, PTPRZ1, GPR85, SMIM30, DHTKD1, SAMTOR, CADPS2, MIR3666, FOXP2, WNT16, TSPAN12, ING3, LSMEM1, IFRD1, DOCK4,
LOC100288069, CPED1, FAM3C, TSPAN14, VCX3A, MIR4770, NLGN4X, SLC29A3, PLAA, LRRC19, SH2D4B, MAT1A, DYDC2, DYDC1, ARHGEF35, MDFIC, TEK, PATJ, KCND2, SNORD98, TET1, IFT74, EQTN, REXO6P, ANKRD7,
LSM8, PRXL2A, TES, TFEC, DNA2, SLC25A16, IFNK, C9orf72, LOC389906, KIFBP, DDX21, PSAP, VSIR, DDX50, SGPL1, PCBD1, UNC5B-AS1, UNC5B, SIRT1, HERC4, PBLD, HNRNPH3, ATOH7, RUFY2, PRF1,
CCAR1, CTTNBP2, C10orf105, LINC00857, ARSL, TBATA, TMEM254, SPOCK2, TMEM254-AS1, CAAP1, CDH23, MOB3B, STOX1, SRGN, LRMDA, DNAJB12, COL13A1, ACTR3BP5, ANXA11, MICU1, ARSD, ARSH, CAV2, CAV1, CHST3,
ST7-OT3, MIR4676, ST7-AS2, CFTR, ASZ1, MBL1P, MYPN, SFTPD, ANAPC16, POTEM

Low copy number (403):
ITGAM, CIB2, MBNL1, ABCC6, TAS2R20, WT1, SEC24B-AS1, KCNA4, FSHB, ARL14EP, RCN1, PAX6, DCDC1, IMMP1L, TMEM244, ARHGAP18, NBPF14, WT1-AS, GPR139, LIN28B, TAS2R31, TAS2R46, SMLR1, CCN2, ARG1,
CTAGE9, OR2A4, ENPP1, SLC25A33, SEC24B, PAX6-AS1, LOC100505718, GHR, OTUD7A, CKMT2-AS1, CKMT2, AKAP7, MED23, ENPP3, EPB41L2, MPPED2, ELP4, FLT3, TAS2R19, SNAR-A1, SNAR-C1, SNAR-C2, SNAR-A13, SNAR-A12, SNAR-C5,
SNAR-A2, LOC729506, SAMD3, L3MBTL3, GOLGA6L4, PPIAL4E, LOC440300, GOLGA2P7, CFH, P2RY14, LAMA2, SOCS6, ALCAM, SELENOT, POFUT3, ETV5, PRDM2, ERC1, CIT, GOLGA8T, RGS21, MED12L, NBPF15, SLIRP, SLIRP-OT1,
SPTLC2, ALKBH1, SNW1, LRRC8D, LINC02249, NOXRED1, MIR1260A, NGB, RGS13, LOC642423, RGS1, BAGE, PGAP1, PGRMC2, VIPAS39, AHSA1, GSTZ1, POMT2, TMED8, SAMD15, RGS2, ISM2, GNG12-AS1, CHRFAM7A, TMEM200A,
KCTD8, CDH7, ARHGAP22, RUMY4, ANKRD20A12P, PPIAL4G, WHAMMP1, LOC100631378, SEL1L, XIAP, TAS2R30, MIR1278, GLRX2, GABRA3, DIO2, TRMT61A, CKB, BAG5, RO60, COA8, SNORA28, EIF5, RFX7, ZFYVE21, RD3L,
XRCC3, KLC1, ATP5MJ, TMEM63C, TMEM179, C14orf180, ANKRD9, MIR4309, DNAH7, LINC00605, TNFAIP2, DCAF12L1, PPP1R13B-DT, TDRD9, PPP1R13B, MOK, CINP, ZNF839, PPP2R5C, MIR4710, VESTAR, INF2, SIVA1, AKT1, ADSS1,
ZBTB42, MARK3, EXOC3L4, NRXN3, LINC00239, PTPN21, MIR203B, ASPG, MIR203A, KIF26A, STON2, SNORA79, MNS1, DIO3, MIR1247, DIO3OS, TEX9, SPATA7, WDR20, HSP90AA1, TMEM121, TECPR2, CRIP1, CRIP2, TEDC1,
CEP170B, AHNAK2, PLD4, MTA1, TEX22, GPR132, CDCA4, FLRT2, ZC3H14, LINC01148, BTBD6, PACS2, GTF2A1, RCOR1, TTC8, NUDT14, CLBA1, JAG2, AMN, ADCK1, SNORD113-1, MEG8, SNORD113-2, DLK1, SNORD114-6,
SNORD114-3, SNORD113-7, MIR2392, MIR136, MIR337, RTL1, MIR665, MIR127, MIR432, MIR431, SNORD113-9, SNORD113-4, SNORD114-1, MIR493, SNORD114-5, SNORD114-2, SNORD113-5, SNORD114-4, SNORD113-6, MIR433, HISLA, GSKIP, ATG2B, SLC25A47, ZNF132,
EML1, TDP1, DCAF12L2, SLC25A29, MIR345, BRF1, TSHR, PAPOLA, AK7, HHIPL1, TCL1A, TCL6, TCL1B, SYNE3, SNHG10, GLRX5, SCARNA13, CALM1, BEGAIN, SNORD114-27, MIR411, MIR299, SNORD114-29, MIR380, SNORD114-28,
SNORD114-31, MIR379, SNORD114-30, SNORD114-11, SNORD114-13, SNORD114-18, SNORD114-19, SNORD114-7, SNORD114-14, SNORD114-8, SNORD114-12, SNORD114-9, SNORD114-15, SNORD114-10, SNORD114-17, SNORD114-16, MIR770, MEG3, GPR65, WARS1, EVL, DEGS2, PSMC1, DICER1, MIR3173,
YY1, MIR1185-1, MIR495, MIR543, MIR300, MIR654, MIR1193, MIR376A1, MIR487B, MIR376C, MIR1185-2, MIR376A2, MIR381, MIR539, MIR376B, MIR494, MIR889, MIR323A, MIR758, MIR329-1, MIR1197, MIR329-2, LINC00523, GPR68, SNORD114-20,
SNORD114-21, SNORD114-23, SNORD114-26, SNORD114-25, SNORD114-24, SNORD114-22, CDC42BPB, ROBO2, NRDE2, MTCL1, TC2N, CATSPERB, LINC01550, FOXN3-AS2, MIR668, MIR154, MIR485, MIR541, MIR412, MIR134, MIR487A, MIR656, MIR409, MIR382, MIR410,
MIR323B, MIR655, MIR377, MIR369, MIR496, SETD3, WDR25, CYP46A1, EML5, DGLUCY, SNORA11B, LINC00642, PPP4R3A, NDUFB1, CPSF2, ATXN3, STAG2, DIO2-AS1, DICER1-AS1, MEG9, DYNC1H1, GOLGA5, C14orf132, TRIP11, KCNK13,
VRK1, COX8C, MOAP1, LYSET, GON7, UBR7, NAV2, CHGA, ITPK1-AS1, FOXN3-AS1, LINC02914, PEX14, IFI27L2, BAGE2, BAGE4, BAGE3, LGMN, KCNK10, BTBD7, CCDC85C, CCNK, PPP4R4, SERPINA10, IFI27, IFI27L1,
EFCAB11, FAM181A, FAM181A-AS1, TPTE, CCDC197, SERPINA4, SERPINA5, SERPINA13P, SERPINA12, SERPINA11, SERPINA9, RPS6KA5, FBLN5, SERPINA1, OTUB2, DDX24, BDKRB2, SLC24A4, TRAF3, SERPINA3, CEP128, TUNAR, SERPINA6, LOC100129345, BDKRB1,
GSC, PRIMA1, CLMN

Set: OVCAR5
